Organism: Homo sapiens
Source: Harmonizome dataset BioGPS Cell Line Gene Expression Profiles
Set type: cell line
Association: gene-cell line associations by differential expression of gene across cell lines
Measurement: gene expression by microarray

High expression (284):
CLDN11 SERPING1 GPR176 DSC3 BDKRB1 SULT1E1 NRXN3 PDPR KCNAB1 NAALADL1 MYCT1 SH2D4A GATA6 FERRY3 RAB35 GMPPB COL1A1 STX2 GRK5 FLNC CEMIP KLHL25 GLI2 WT1 FBLN2
BST1 MARCHF3 SULT1B1 ROR2 PTPN14 HOXA5 FER ETS1 PTPN11 UCK2 CTDSP2 B4GALT1 UPK1B ABL2 ZFPM2 MAB21L2 HLX ENTPD7 DOK5 RPS6KA6 HIC1 MEIS1 MN1 FRS2 LCAT
RUNX1T1 CDC42EP2 SORBS3 POSTN RIC8A SPATS2L SERPINH1 BMPR2 PHTF2 LXN DCAF15 YJU2 DAPK3 SAR1A SPCS3 EHD2 QSOX1 TOR4A ZWILCH HRH1 NPPB SCN9A PPP3R1 AFF4 AADAC
GREM1 RBMS3 LOX CXCL6 MGAT2 YIPF5 LMNB2 ALDH1A3 SLC12A8 TAGLN2 ZBTB18 MYRF HOXA4 GUF1 LSM12 ARHGAP17 SGTA KIRREL1 MAPK8 THY1 RIPOR1 TAF9B IGFBP5 ANXA10 RGS4
PTGIS BNC1 NGF COL3A1 SERPINB8 FGF5 ZNF175 B4GALT4 NEK7 TAGLN ELL CEP55 KIF18A NRGN PDPN HYI GABPB1 BDNF SPOCK1 ACTR1A MEST LPO BCAT1 FGF2 SMAD3
GTF3C4 PIM1 RTL10 IGFBP4 CEP97 TLE3 YWHAH MYH9 RASSF1 SLC20A1 ARHGDIA TGFBR1 CNN1 TNFRSF10D SULF1 TNFAIP6 CD200 ZKSCAN8 NRAS PDLIM5 TXLNA SKA1 SHC3 TADA2A BZW1
FOXJ2 PTX3 RAD51D GFPT2 ARHGAP1 ITGA5 REXO2 ADD1 GNG12 CENPN TUBA1B FUS DNAJC9 CDV3 KLF2 TUBB6 CDH6 EPHA5 FGF1 NLRP1 ADAMTS2 NPY FAM110B FLRT3 DIRAS3
KRT34 KRT7 ESM1 TCF7L1 BRD4 EIF5A2 PTPN21 FERMT2 ACTN1 RARRES1 TPBG MAP4 CREB3L1 SCARA3 CTDP1 TJP1 PTPRJ HEG1 CENPE MBOAT7 PRKACA DCLRE1B PCYT1A KCTD20 PVR
NME6 PAFAH1B1 ELAVL1 MFN2 TNIK XPO6 ZYX ELL2 ZNF804A MXRA8 SELENOT SPHK1 MXRA5 HOXA2 ARHGAP11A GINS4 ADARB1 TYRP1 BGN THBS2 ADGRF5 CD248 GABRE ZMYM1 KLK11
IPO8 NACAD MAP7D1 AP4M1 COPS7B METTL16 DLC1 CAVIN1 CORO1C SYDE1 LUZP1 CDKN2A TLN1 TIMP1 UTRN LHFPL2 SLC5A7 YAP1 EIF4G1 HRAS GBF1 RERE ZFYVE9 SIM2 NOTCH2
UTP20 SEC23A GNA11 TBX3 DCN TRIM58 CDH11 SRGAP2 WDR1 AGPAT1 ESYT1 PIK3IP1 METTL1 GPRC5A CDC42EP1 CDH2 COL13A1 BTRC ACTB CCDC6 RBMS2 ATG9A MCMBP PDLIM7 GNAI3
MPRIP PDLIM2 WDR37 CALM3 EPO ACTR2 ARHGAP35 ATN1 SSR3

Low expression (349):
RPL13P5, B3GNT4, MAP2, BPHL, NOCT, TRAPPC9, GP1BB, GRM4, MYCBP2, GTF3A, ZSCAN9, OXLD1, EPHX2, KLK8, GTF2F2, CHRNG, DEPDC5, TPCN1, SPAG4, HINT1, PCGF1, FBXO2, GPATCH8, EFNA1, GSTK1,
C2orf68, ZNF451, LONRF3, POLR1B, STARD5, ACTR3B, ATP5ME, HOXD10, REG1CP, HLA-DMA, FGF6, MTRF1, RPL23AP32, PIK3R1, FAM184A, ABCA2, MIPEP, DKFZP586I1420, RNF123, NPTXR, IGF2BP3, ATP6V1G1, SPATA2L, ASAH1, HTR1A,
YTHDF2, BBLN, DAP3, SLC22A14, OASL, NOD1, TRIM45, ACYP2, ACVR2B, KDM4A, IGLV3-19, YIPF6, REPIN1, TRIM24, RBKS, PEX11A, RECQL5, ECH1, INCENP, SETDB1, MFSD11, EFNB3, PEX12, SYF2, RBM26,
BTBD1, NDUFB1, ERN2, ETFB, OR5I1, NFX1, H2BC12, ZBTB40, GUSB, PIR, CTAGE9, TKFC, MKRN1, ZNF623, MFHAS1, RWDD3, FHOD3, STAMBP, TGDS, KYAT1, DCAF8, DIPK2B, FTH1P5, MKKS, UBL3,
ATP5MC3, ZNF654, UPK1A, ADCK2, ACAA1, RAB6B, COL9A2, HNF1A, IL10RA, SKAP1, ESD, GATA1, ATP5PF, CER1, ATP5F1E, SS18L1, TMEM134, ZNF85, AZI2, APOM, CHAC1, KHDC4, ZNF337, HCN2, H2AC13,
ANKZF1, SCML2, TPD52, OXSM, WRAP73, ZNF79, P2RX1, TM7SF2, PORCN, TCF12, TM9SF2, OSBPL2, KBTBD11, CBX7, HMGCL, GDF9, TMEM135, H3C8, ZNF391, SLC25A20, HIGD2A, TBX2, INTS6, ZNF16, H2BC5,
ZXDC, LRP8, MED4, HS1BP3, DLX4, COX7C, PPP1CB, RNF114, RHOBTB1, RECQL4, RNF31, MRPS31, NRG2, ZNF226, COX7B, LDAH, ALG5, KIF13B, MAPKAPK5-AS1, MAFG, RANBP17, SH2B2, HERC2, TAF4, ZNF7,
FAM120C, PHKG1, DYNC1I1, ZNF768, ZDHHC14, PDPK1, FIG4, SLC6A6, OR10C1, USP2, DLX5, APLP1, HDHD3, DHX32, IRX5, NDUFA2, KIR2DL4, ZNF665, MEGF9, NDUFB4, NDUFB5, USP12, CDYL, BTNL2, PTCD1,
MNX1, ZNF446, DNASE1L2, CLUHP3, MRPL57, VGLL4, EN2, PLEKHA2, DMTF1, WNT4, VPS8, SHARPIN, RSPH14, IVNS1ABP, EIF4A2, NSUN5P2, CFD, CREG1, TMEM140, ELN, ZHX2, KCNN4, RHBDD3, TCEAL1, CES3,
DCHS1, FAHD2A, MCCC1, ZBTB35, VEGFD, ANKS1A, AP5Z1, RPL21, TMEM80, ALPG, E2F5, PDE8B, TPT1, DDIT3, HAGH, DDIT4, SLC25A36, PIGZ, HECTD4, FANCL, ATP12A, RBM41, PPIG, TMEM53, PSMB10,
HCN4, TP53TG1, SPRY1, LYPLA2P1, ACKR5, IFI30, DGKG, SLC67A1-AS, MOAP1, ITM2B, CDK5RAP2, TRAV8-3, COX5A, IL33R, CDK5RAP3, FCGR1BP, TMCC1, TMEM94, DNAJC6, C8G, CLDN15, RPL39, MDH2, TTC13, NDUFA1,
CNPPD1, KCNQ2, CERS6, ZFYVE26, CGA, SSBP2, CPT2, LAMC3, FDPS, BRME1, PLA2G4C, FAM90A1, C1orf50, UQCR11, MOS, CIDEB, TMEM268, TTI1, SLC22A5, ITPR3, PARD6A, PGM1, ESF1, HADH, SPX,
COX5B, NAXD, CDK3, RPS27, ATP5PD, CHIT1, TEX13B, FXYD2, MYBPC3, CNNM1, NECAB3, HAS1, ZNF302, KHDC1L, ARHGEF1, HAUS2, CLK4, KRT38, CLK3, ARGLU1, PGD, RCBTB1, PMS2P5, GPR39, PSPC1,
GUCY2D, WDR55, USP20, DUSP22, MUC3A, ZNF652, FBXW4, SORL1, KIAA0894, TSPAN1, IQCB1, SUGCT, ATP8A2, LRRC3, TLE2, ZNF12, APOC4, TBC1D4, NPFFR1, BTG2, HIBCH, CES2, AR, DNASE1L3

Gene list: IOSE80
